# NCKIPSD

Organism: Homo sapiens
Source: Harmonizome dataset Pathway Commons Protein-Protein Interactions
Set type: interacting protein
Association: protein-protein associations from low-throughput or high-throughput protein-protein interaction data
Measurement: association by data aggregation

NCK interacting protein with SH3 domain. The protein encoded by this gene is localized exclusively in the cell nucleus. It plays a role in signal transduction, and may function in the maintenance of sarcomeres and in the assembly of myofibrils into sarcomeres. It also plays an important role in stress fiber formation. The gene is involved in therapy-related leukemia by a chromosomal translocation t(3;11)(p21;q23) that involves this gene and the myeloid/lymphoid leukemia gene. Alternative splicing results in multiple transcript variants of this gene. [provided by RefSeq, Jul 2013] (NCBI Entrez Gene Database, 51517)

Genes (234):
ABL1, ABLIM1, ABRAXAS2, ACTR3, AGAP3, AMOT, AMOTL1, AMPD2, ARAF, ARAP1, ARHGEF2, ARHGEF7, ASAP1, ATP5F1A, BABAM2, BAD, BAIAP2, BASP1, BLTP3B, BRAF, BTK, CAD, CAMKK1, CBL, CCDC6,
CD2AP, CDC25C, CDC42EP1, CDK16, CDK17, CDK18, CEP170, CEP170B, CLASP1, CLASP2, CLPX, CNOT1, COPS5, CRK, CRTC2, CRTC3, CTTN, CYFIP2, CYLD, DARS1, DCAF1, DDX6, DENND1A, DENND4A, DENND4C,
DIAPH2, DIAPH3, DLG4, DMRTB1, DMTN, DNM2, DNM3, DOCK11, DOCK7, DYNC1H1, DYNLL1, EDC3, EIF4E2, EPB41L2, EPB41L3, EXO1, FASLG, FLOT1, FOXO3, FUS, FYB1, FYN, GAB1, GAB2, GAPVD1,
GARRE1, GIGYF1, GIGYF2, GRB2, GRIP1, HDAC4, HDAC5, HDAC7, HGS, HSP90AB1, HSPA1B, HSPA1L, HSPA5, HSPA6, HSPA7, HSPG2, INPP5D, INPP5J, INPP5K, INPPL1, IRS2, IRS4, ITGB1, KHDRBS1, KIAA0930,
KIAA1671, KIF1B, KIF1C, KLC2, KLC4, KRT33A, KRT36, KSR1, LARP1, LCP2, LIMA1, LMO7, LRRK1, LUZP1, MAP2K1, MAP2K2, MAP3K2, MAPK3, MARK1, MARK2, MARK3, MAST2, MTMR12, MTREX, MYH9,
NADK, NAV1, NCK1, NCK2, NCKAP1, NELFA, NELFB, NF1, NRF1, PAK4, PALLD, PARP8, PFKFB2, PHLDB2, PI4KB, PIK3C2A, PIK3C2B, PIK3C2G, PIK3CA, PIK3CB, PIK3CD, PIK3CG, PIK3R1, PIK3R2, PIK3R3,
PIK3R5, PIK3R6, PIP4K2A, PIP4K2B, PIP5K1A, PIP5K1B, PIP5K1C, PKP2, PLEKHA5, PLEKHA7, PPFIA1, PPFIBP1, PPM1H, PPP2R5D, PSTPIP2, PTK2, PTPN11, PTPN13, PTPN14, PTPRA, PUM1, R3HDM1, R3HDM2, RAB11FIP1, RAB11FIP2,
RAC1, RAF1, RALGPS2, RAPGEF6, RASAL2, REEP4, RICTOR, RTKN, SACK1B, SAMD4A, SAMD4B, SH3PXD2A, SH3RF1, SH3RF3, SHC1, SHKBP1, SHROOM3, SIPA1L3, SKAP2, SORBS1, SORBS2, SRC, SRGAP2, STAC, STAM,
STK3, STOML2, TANC2, TBC1D1, TBC1D22A, TBC1D22B, TBC1D4, TBC1D5, TFG, TMOD1, TP53BP2, TPD52L1, TRIM32, TSC2, TTC28, UBASH3B, UBC, UBR4, USP54, USP8, VIPAS39, VPS33B, WAS, WASL, WDR6,
WNK1, YWHAB, YWHAE, YWHAG, YWHAH, YWHAQ, YWHAZ, ZCCHC8, ZFP36L2

Link: http://www.ncbi.nlm.nih.gov/gene/51517
